Organism: Mus musculus
Source: miEAA, GO Annotations indirect mature

microRNAs (19):
- mmu-miR-148b-3p
- mmu-miR-5135
- mmu-miR-3089-5p
- mmu-miR-126a-3p
- mmu-miR-706
- mmu-miR-375-3p
- mmu-miR-24-3p
- mmu-miR-124-5p
- mmu-miR-470-5p
- mmu-miR-546
- mmu-miR-1946a
- mmu-miR-148a-3p
- mmu-miR-804
- mmu-miR-709
- mmu-miR-876-5p
- mmu-miR-665-3p
- mmu-miR-152-3p
- mmu-miR-1195
- mmu-miR-298-5p

microRNA set: female germ cell nucleus (GO:0001674)
